Organism: Rattus norvegicus
Source: Gene Ontology annotations
Aspect: biological process
Evidence codes: IBA biological aspect of ancestor; IEA electronic annotation; IEP expression pattern; ISO sequence orthology; ISS sequence or structural similarity

Genes annotated directly (7):
- Dlk1 (delta like non-canonical Notch ligand 1): involved in, IEA; ISO
- Lep (leptin): involved in, ISS; IEA; ISO
- Lepr (leptin receptor): involved in, ISS; ISO
- Mdk (midkine): involved in, ISS; IEA; ISO
- Mepe (matrix extracellular phosphoglycoprotein): involved in, IEP PMID:10967096
- Suco (SUN domain containing ossification factor): involved in, ISS; IBA; ISO
- Syt7 (synaptotagmin 7): involved in, ISS; ISO

Genes annotated directly: acts upstream of or within, ISO (4):
- Cartpt (CART prepropeptide)
- Fgfr3 (fibroblast growth factor receptor 3)
- Gja1 (gap junction protein, alpha 1)
- Inpp4b (inositol polyphosphate-4-phosphatase type II B)

Further genes annotated to more specific terms (56):
Dusp18, Fcgr3a, Ceacam1, Il20ra, Fshr, Calca, Pdk4, Rufy4, Tnfsf11, Dcstamp, Tnfrsf11a, Kiss1r, Cd38, Il6, Mc4r, Egfr, Cldn18, Syk, Def8, Sfrp1, Inpp5d, Idua, Itgb3, Ptger4, Ubash3b,
LOC120098270, S1pr1, Tnfrsf11b, Grem1, Iapp, Src, Slc4a2, Kiss1, Csk, Spp1, Fshb, Ltbp3, Adam8, Cyp19a1, P2rx7, Tmem119, Arap1, Oscar, Prkca, Gpr137b, Itgb1, Ca2, Hamp, Tmem64, Csf1r,
Lrp6, Vegfa, Plekhm1, Ahsg, Nf1, Siglec15

GO term: regulation of bone remodeling
Any process that modulates the frequency, rate or extent of bone remodeling, the processes of bone formation and resorption that combine to maintain skeletal integrity.
Identifier: GO:0046850
Synonyms: regulation of bone remodelling
Parent terms: is a regulation of tissue remodeling
Regulates: regulates bone remodeling
Child terms with annotated genes: regulation of bone resorption (56); negative regulation of bone remodeling (23)
